# Stem cell, Blood, Hydatidiform Mole

Organism: Homo sapiens
Source: CellMarker 2.0
Tissue: Blood
Condition: Hydatidiform Mole

Marker genes (1):
- POU5F1 (POU class 5 homeobox 1): reported as OCT4; experiment (PMID 32814763)

Cell Ontology: CL:0000034
Papers: NLRP7 plays a functional role in regulating BMP4 signaling during differentiation of patient-derived trophoblasts. Cell death & disease 2020 (PMID 32814763)
